Relations of Homo sapiens TNFRSF21 in MSigDB transcription factor motif sets, through Pathway Commons

TNFRSF21 has its expression controlled by ATF3; FOXO4; LEF1; LMO2; MAX; MYC; MYOD1; SP1; TCF3.